# GOBP_AMINE_METABOLIC_PROCESS

Organism: Homo sapiens
Source: MSigDB 2026.2.Hs, GO biological process

amine metabolic process

Members (79):
- OAZ3 (ornithine decarboxylase antizyme 3)
- COMT (catechol-O-methyltransferase)
- ALPL (alkaline phosphatase, biomineralization associated)
- PRKN (parkin RBR E3 ubiquitin protein ligase)
- DRD1 (dopamine receptor D1)
- AOC2 (amine oxidase copper containing 2)
- PRG3 (proteoglycan 3, pro eosinophil major basic protein 2)
- DHPS (deoxyhypusine synthase)
- ATP7A (ATPase copper transporting alpha)
- DRD2 (dopamine receptor D2)
- INMT (indolethylamine N-methyltransferase)
- SAT2 (spermidine/spermine N1-acetyltransferase family member 2)
- SLC22A4 (solute carrier family 22 member 4)
- SATL1 (spermidine/spermine N1-acetyl transferase like 1)
- SULT1A4 (sulfotransferase family 1A member 4)
- SLC44A2 (solute carrier family 44 member 2 (CTL2 blood group))
- HNMT (histamine N-methyltransferase)
- ALDH7A1 (aldehyde dehydrogenase 7 family member A1)
- RNF180 (ring finger protein 180)
- MAOB (monoamine oxidase B)
- SULT1A1 (sulfotransferase family 1A member 1)
- SAT1 (spermidine/spermine N1-acetyltransferase 1)
- NPR1 (natriuretic peptide receptor 1)
- TGFB2 (transforming growth factor beta 2)
- DRD4 (dopamine receptor D4)
- DMGDH (dimethylglycine dehydrogenase)
- VCAM1 (vascular cell adhesion molecule 1)
- INSM1 (INSM transcriptional repressor 1)
- VPS35 (VPS35 retromer complex component)
- TACR3 (tachykinin receptor 3)
- SNCAIP (synuclein alpha interacting protein)
- SULT1C2 (sulfotransferase family 1C member 2)
- SLC1A1 (solute carrier family 1 member 1)
- PAH (phenylalanine hydroxylase)
- PARK7 (Parkinsonism associated deglycase)
- AOC3 (amine oxidase copper containing 3)
- KL (klotho)
- CHRNB2 (cholinergic receptor nicotinic beta 2 subunit)
- OAZ2 (ornithine decarboxylase antizyme 2)
- CHDH (choline dehydrogenase)
- AZIN2 (antizyme inhibitor 2)
- ASMT (acetylserotonin O-methyltransferase)
- GATA3 (GATA binding protein 3)
- ITGB2 (integrin subunit beta 2)
- AOC1 (amine oxidase copper containing 1)
- SMOX (spermine oxidase)
- SRM (spermidine synthase)
- ALDH2 (aldehyde dehydrogenase 2 family member)
- OAZ1 (ornithine decarboxylase antizyme 1)
- NPY (neuropeptide Y)
- DRD3 (dopamine receptor D3)
- MIR21 (microRNA 21)
- ABAT (4-aminobutyrate aminotransferase)
- SMS (spermine synthase)
- SULT1A2 (sulfotransferase family 1A member 2)
- ODC1 (ornithine decarboxylase 1)
- SULT1B1 (sulfotransferase family 1B member 1)
- NT5DC2 (5'-nucleotidase domain containing 2)
- HTR1A (5-hydroxytryptamine receptor 1A)
- AMD1 (adenosylmethionine decarboxylase 1)
- ATP2B4 (ATPase plasma membrane Ca2+ transporting 4)
- PNMT (phenylethanolamine N-methyltransferase)
- GCH1 (GTP cyclohydrolase 1)
- DAO (D-amino acid oxidase)
- HDC (histidine decarboxylase)
- TH (tyrosine hydroxylase)
- ITGAM (integrin subunit alpha M)
- DBH (dopamine beta-hydroxylase)
- EDNRA (endothelin receptor type A)
- HPRT1 (hypoxanthine phosphoribosyltransferase 1)
- SNCA (synuclein alpha)
- AZIN1 (antizyme inhibitor 1)
- SLC44A1 (solute carrier family 44 member 1)
- MAOA (monoamine oxidase A)
- AANAT (aralkylamine N-acetyltransferase)
- SULT1A3 (sulfotransferase family 1A member 3)
- DDC (dopa decarboxylase)
- PAOX (polyamine oxidase)
- GDE1 (glycerophosphodiester phosphodiesterase 1)

Exact source: GO:0009308
